# Glucose Homeostasis (GO:0042593)

Organism: Homo sapiens
Source: Enrichr library GO Biological Process 2026
Set type: genes annotated to a Gene Ontology biological process
Resource: http://www.geneontology.org/

Genes (105):
- ACSM2A (acyl-CoA synthetase medium chain family member 2A)
- ADCY8 (adenylate cyclase 8)
- ADGRF5 (adhesion G protein-coupled receptor F5)
- ADIPOQ (adiponectin, C1Q and collagen domain containing)
- ADIPOR1 (adiponectin receptor 1)
- ADIPOR2 (adiponectin receptor 2)
- ADISSP (adipose secreted signaling protein)
- ADRA2A (adrenoceptor alpha 2A)
- ALOX5 (arachidonate 5-lipoxygenase)
- APPL2 (adaptor protein, phosphotyrosine interacting with PH domain and leucine zipper 2)
- ARRB1 (arrestin beta 1)
- ASPSCR1 (ASPSCR1 tether for SLC2A4, UBX domain containing)
- BACE2 (beta-secretase 2)
- BAD (BCL2 associated agonist of cell death)
- BGLAP (bone gamma-carboxyglutamate protein)
- CARTPT (CART prepropeptide)
- CAV3 (caveolin 3)
- CEBPA (CCAAT enhancer binding protein alpha)
- CMKLR2 (chemerin chemokine-like receptor 2)
- CRTC2 (CREB regulated transcription coactivator 2)
- CRY1 (cryptochrome circadian regulator 1)
- CRY2 (cryptochrome circadian regulator 2)
- CYB5R4 (cytochrome b5 reductase 4)
- CYP11B1 (cytochrome P450 family 11 subfamily B member 1)
- FBN1 (fibrillin 1)
- FBN2 (fibrillin 2)
- FBN3 (fibrillin 3)
- FFAR2 (free fatty acid receptor 2)
- FGFR4 (fibroblast growth factor receptor 4)
- FOXA3 (forkhead box A3)
- FOXK1 (forkhead box K1)
- FOXK2 (forkhead box K2)
- FOXO1 (forkhead box O1)
- G6PC1 (glucose-6-phosphatase catalytic subunit 1)
- G6PC2 (glucose-6-phosphatase catalytic subunit 2)
- GCG (glucagon)
- GCGR (glucagon receptor)
- GCK (glucokinase)
- GCKR (glucokinase regulator)
- GNAQ (G protein subunit alpha q)
- GNAS (GNAS complex locus)
- GPR142 (G protein-coupled receptor 142)
- HCRTR2 (hypocretin receptor 2)
- HECTD4 (HECT domain E3 ubiquitin protein ligase 4)
- HIF1A (hypoxia inducible factor 1 subunit alpha)
- HK1 (hexokinase 1)
- HK2 (hexokinase 2)
- HK3 (hexokinase 3)
- HKDC1 (hexokinase domain containing 1)
- HNF1A (HNF1 homeobox A)
- HNF4A (hepatocyte nuclear factor 4 alpha)
- IL6 (interleukin 6)
- INPP5K (inositol polyphosphate-5-phosphatase K)
- INS (insulin)
- INSR (insulin receptor)
- IRS1 (insulin receptor substrate 1)
- KCNB1 (potassium voltage-gated channel subfamily B member 1)
- KLF7 (KLF transcription factor 7)
- LEPR (leptin receptor)
- LRRC8A (leucine rich repeat containing 8 VRAC subunit A)
- LRRC8D (leucine rich repeat containing 8 VRAC subunit D)
- MBD5 (methyl-CpG binding domain protein 5)
- MCU (mitochondrial calcium uniporter)
- MLX (MAX dimerization protein MLX)
- MLXIP (MLX interacting protein)
- MLXIPL (MLX interacting protein like)
- MRGPRE (MAS related GPR family member E)
- MTNR1B (melatonin receptor 1B)
- MUSTN1 (musculoskeletal, embryonic nuclear protein 1)
- NEUROD1 (neuronal differentiation 1)
- NGFR (nerve growth factor receptor)
- NR1D1 (nuclear receptor subfamily 1 group D member 1)
- NUCKS1 (nuclear casein kinase and cyclin dependent kinase substrate 1)
- OAS1 (2'-5'-oligoadenylate synthetase 1)
- OBP2A (odorant binding protein 2A)
- OR4C12 (olfactory receptor family 4 subfamily C member 12)
- PARK7 (Parkinsonism associated deglycase)
- PAX6 (paired box 6)
- PCK1 (phosphoenolpyruvate carboxykinase 1)
- PDK2 (pyruvate dehydrogenase kinase 2)
- PDK4 (pyruvate dehydrogenase kinase 4)
- PIK3R1 (phosphoinositide-3-kinase regulatory subunit 1)
- PIK3R2 (phosphoinositide-3-kinase regulatory subunit 2)
- PPARG (peroxisome proliferator activated receptor gamma)
- PPARGC1A (PPARG coactivator 1 alpha)
- PRKAA1 (protein kinase AMP-activated catalytic subunit alpha 1)
- PRKAA2 (protein kinase AMP-activated catalytic subunit alpha 2)
- PTPN2 (protein tyrosine phosphatase non-receptor type 2)
- PYGL (glycogen phosphorylase L)
- RBP4 (retinol binding protein 4)
- RFX6 (regulatory factor X6)
- RPS6 (ribosomal protein S6)
- SELENOT (selenoprotein T)
- SIRT1 (sirtuin 1)
- SLC2A4 (solute carrier family 2 member 4)
- SLC30A8 (solute carrier family 30 member 8)
- SLC37A4 (solute carrier family 37 member 4)
- SLC8B1 (solute carrier family 8 member B1)
- SOX4 (SRY-box transcription factor 4)
- STAT3 (signal transducer and activator of transcription 3)
- STK11 (serine/threonine kinase 11)
- TCF7L2 (transcription factor 7 like 2)
- TSC22D4 (TSC22 domain family member 4)
- USF1 (upstream transcription factor 1)
- WFS1 (wolframin ER transmembrane glycoprotein)
